Organism: Mus musculus
Source: Alliance of Genome Resources disease annotations
Evidence codes: IEA electronic annotation; TAS traceable author statement

Associated genes (1):
- Trim37 (tripartite motif-containing 37): implicated via orthology, IEA based on TRIM37 (Hsa) | implicated, TAS (Trim37<Gt(RRO307)Byg>) PMID:27044324

Disease: mulibrey nanism
A syndrome that is characterized by global growth retardation of the muscle, liver, brain and eyes as well as constrictive pericarditis and has material basis in mutations in the TRIM37 gene.
Identifier: DOID:0050436
Synonyms: MUL; mulibrey growth disorder; mulibrey nanism syndrome; muscle liver brain eye nanism; Perheentupa syndrome; pericardial constriction and growth failure
Parent terms: is a autosomal recessive disease; is a syndrome; is a Dwarfism
